IL-5 signaling
Homo sapiens, INOH, ConsensusPathDB

Genes (11):
CSF2RB, IL5, IL5RA, JAK1, JAK2, SHC1, SHC2, SHC3, STAT1, STAT5A, STAT5B
